# endopeptidase Clp complex

Organism: Bos taurus
Source: Gene Ontology annotations
Aspect: cellular component
Evidence codes: IBA biological aspect of ancestor; IEA electronic annotation; ISS sequence or structural similarity

A protein complex comprised of members of the ClpX, ClpC, ClpD, ClpP or ClpR protein families. ClpPs are the proteolytic subunit of active complexes, and ClpA and ClpX form the regulatory subunits. Enzymatically active and inactive complexes can form.

Genes annotated directly (2):
- CLPP (caseinolytic mitochondrial matrix peptidase proteolytic subunit): part of, ISS; IBA; IEA
- CLPX (caseinolytic mitochondrial matrix peptidase chaperone subunit X): part of, IEA

Identifier: GO:0009368
Parent terms: is a catalytic complex
Child terms with annotated genes: mitochondrial endopeptidase Clp complex (1)
